# 46,XY sex reversal 9

Organism: Homo sapiens
Source: Alliance of Genome Resources disease annotations
Evidence codes: IAGP association of genotype and phenotype

A 46 XY sex reversal characterized by an XY karyotype, phenotypically female genitalia and failure to develop secondary sexual characteristics at puberty including menstruation that has material basis in heterozygous mutation in the ZFPM2 gene on chromosome 8q23.1.

Associated genes (1):
- ZFPM2 (zinc finger protein, FOG family member 2): implicated, IAGP

Identifier: DOID:0111770
Synonyms: 46,XY sex reversal, ZFPM2-related; SRXY9
Parent terms: is a autosomal dominant disease; is a 46,XY complete gonadal dysgenesis
